Organism: Homo sapiens
Source: Enrichr library Rare Diseases GeneRIF ARCHS4 Predictions
Set type: genes associated with a disease
Resource: https://www.ncbi.nlm.nih.gov/gene/about-generif

Genes (200):
A1CF, ABCB4, ABCD1, ABCG8, ACAA1, ACP2, ACSL1, ACSM5, ADH6, AFM, AGT, AGXT, AKR1C4, ALB, ALDH4A1, AMBP, ANG, ANGPTL3, ANPEP, ANXA11, AOX1, APOA5, APOC1, APOC2, APOC3,
APOC4-APOC2, APOH, ARAP1, ARG1, ARHGEF10L, ARHGEF11, ASGR2, BAAT, BCL3, C1QC, C1RL, C1S, C2, C3, C4A, C4BPA, C5, C6, C8A, C8B, CCR5, CD68, CEBPB, CERS2, CFB,
CHMP4B, CPB2, CREG1, CTDSP1, CTSA, CTSB, CTSD, CTSZ, CYP27A1, CYP2C18, CYP2C9, CYP2D6, CYP4F2, DPYS, EHBP1L1, EHD1, EMILIN2, EPHX1, F11, F2, F5, F7, F9, FCGRT, FGA,
FGB, FGL1, FLVCR2, FTCD, FURIN, GAA, GJB1, GK, GLYCTK, GNS, GRINA, GRN, H6PD, HAO1, HCK, HEXB, HGD, HNMT, HP, HPD, HPN, HPR, HPX, HSD17B6, ICAM1,
IFNGR2, IGF2R, IL13RA1, ISY1-RAB43, ITIH1, ITIH3, ITIH4, KHNYN, KNG1, LAMP1, LILRB2, LRP10, MAN2B1, MAPKAPK2, MAT1A, MBL2, MGAT1, MGAT4B, MST1, MVP, MYO9B, NAGLU, NFKB2, NINJ1, NPL,
NR1H4, NR1I2, NUCB1, OGFR, ORM1, ORM2, OSGIN1, OTC, PAH, PCK2, PFKFB3, PILRA, PLAUR, PLEKHO2, PLG, POR, PRKCD, PROC, PRODH2, PSAP, PXDC1, RAB20, RAB5C, RNF19B, RP5-966M1.6,
RXRA, SAA4, SBNO2, SDF4, SEC16B, SELENOP, SERPINA1, SERPINA4, SERPINC1, SERPIND1, SERPINF2, SIGLEC1, SIRPA, SLC15A3, SLC22A1, SLC22A7, SLC28A1, SLC2A2, SLC38A3, SLCO1B1, SLCO2B1, SPHK1, SPSB1, SQOR, SRC,
STK40, TCIRG1, TDO2, TF, TGOLN2, TICAM1, TMBIM1, TMEM127, TNFAIP2, TNFRSF1A, TNFRSF1B, TNIP1, TNS3, TOM1, TRIM25, TYMP, UGT1A4, UGT2B10, UGT2B4, UGT2B7, UNC93B1, VASP, VNN1, VTN, ZC3H12A

Gene set: Non-alcoholic steatohepatitis (NASH)
